RCN3 (Homo sapiens): relations recorded in curated interaction databases

RCN3 interacts with AURKB (BioGRID) [PMID 31586073]; CCDC103 (IntAct/BioGRID) [PMID 32296183]; CIT (BioGRID) [PMID 31586073]; E2F4 (BioGRID) [PMID 35253629]; EZH2 (BioGRID) [PMID 37710230]; HID1 (IntAct/BioGRID/HPRD) [PMID 16189514]; KLHL42 (IntAct/BioGRID/HPRD) [PMID 16189514]; MBD3 (IntAct/BioGRID) [PMID 25416956, 32296183]; MGARP (BioGRID) [PMID 31536960]; MKNK1 (BioGRID) [PMID 21988832]; MYO15B (BioGRID) [PMID 32296183]; NAA10 (IntAct/BioGRID) [PMID 32296183]; PACRGL (IntAct/BioGRID) [PMID 25416956]; PCSK6 (HPRD) [PMID 16433634]; PDE4B (BioGRID) [PMID 34039624]; PRUNE2 (IntAct/BioGRID/HPRD) [PMID 16189514]; RNF4 (BioGRID) [PMID 29180619]; STAT6 (BioGRID) [PMID 21988832]; SUFU (IntAct/BioGRID/HPRD) [PMID 16189514, 32296183]; TGOLN2 (BioGRID) [PMID 35696571]; TMEM106B (BioGRID) [PMID 33545068]; XRCC3 (IntAct/BioGRID) [PMID 26496610]; ZNF417 (IntAct/BioGRID) [PMID 32296183].